Organism: Arabidopsis thaliana
Source: Gene Ontology annotations
Aspect: biological process
Evidence codes: IBA biological aspect of ancestor; IMP mutant phenotype

Genes annotated directly (3):
- CalS7 (glucan synthase-like 7): acts upstream of or within, IMP PMID:21175885
- SUS6 (sucrose synthase 6): acts upstream of or within, IMP PMID:19470642 | involved in, IBA
- SUS5 (sucrose synthase 5): acts upstream of or within, IMP PMID:19470642 | involved in, IBA

GO term: callose deposition in phloem sieve plate
Any process in which callose is transported to, and/or maintained in, phloem sieve plate. Callose is a linear 1,3-beta-d-glucan formed from UDP-glucose and is found in certain plant cell walls.
Identifier: GO:0080165
Parent terms: is a callose localization
